16141321-Table2
Homo sapiens, Harmonizome dataset GeneSigDB Published Gene Signatures

Study: PMID:16141321
Link: http://genesigdb.org/genesigdb/signaturedetail.jsp?signatureId=16141321-Table2
Set type: PubMedID
Association: gene-PubMedID associations by PubMedID of publication reporting gene signature
Measurement: association by data aggregation

Genes (850):
GNLY, EIF4EBP3, ANKRD30A, LSM4, AGR2, BCL11B, DEGS2, DNMT1, UBE2C, STK32B, ZCCHC24, CDCA7, EXO1, CELSR1, CFAP70, PPP4R3B, DBF4, MCM6, SNTA1, RORC, ESYT2, SPOCK2, TICRR, TP53RK, INAVA,
ASCC3, NEK10, CMC2, ITGBL1, SPC25, SLAMF8, ERBB4, RBM8A, NLRC5, PPP1R14C, ZWINT, MND1, CLDN5, ABRACL, NDUFA9, PABPC4, SLC44A2, IDO1, FOSB, CCNA2, NFE2L3, MCM10, GPT2, E2F2, CENPU,
SHMT2, HPSE, NCAPD2, AMD1, FOXN2, IDI1, CLEC7A, MMP9, TMSB10, SPARCL1, PTPRT, HMGB2, SYTL4, NUF2, CENPE, MYO10, NOL10, SYNCRIP, PSMB2, BUB1B, DNAJC2, ATF7IP, STK17B, ZCCHC2, MAGOHB,
MOB1A, RNFT2, CEP55, NUDT1, HELLS, AGR3, CHAF1A, PXMP4, DNM1L, PRMT1, VILL, PLEKHA6, FBXO5, H2AX, PREX1, SRARP, CENPI, SNORD22, RALGPS2, AUNIP, RUMY3, REPS1, FANCD2, PSME4, DYNLRB2,
KLHL7, SRD5A1, NASP, GAMT, AQR, NRIP1, CENPN, MYO5C, IFIH1, YWHAG, FIGNL1, SGO2, LIG1, NUS1, TPX2, PHF5A, RAB5IF, BOLA3, ADCY9, TMSB15A, PPIH, H3-3B, SAPCD2, DSC2, ADIRF,
FPR3, CCDC167, MEIS3, KIF18B, LDB2, NCBP2, SMC4, CYBRD1, TMEM183A, CCSAP, LONRF2, ECHDC2, MASTL, HDGF, STMN1, DAPL1, HAUS6, GZMB, PTGER3, COL9A3, LMNB1, PLSCR1, CYB5D2, MLF1, FOS,
PLCH1, MKI67, TK2, PRX, UBQLN1, NODAL, NPDC1, ATAD3A, PCDH19, AR, UHRF1, PELI2, NME5, SH3D19, YARS1, CMBL, STAT1, DEPDC1, DIAPH3, DDA1, GINS2, RGL3, ACAP1, ZNF516, AHNAK,
FERRY3, CYCS, KDM7A, HLTF, CHAF1B, RNF138, TNRC6C, TAF1D, LAD1, BIRC5, KCNK15, CDCA8, GINS1, TNS2, PRKG1, TDO2, KPNA2, ATAD2, MIR155, HSPD1, CARD14, SNRPD1, KCND3, APOBEC3B, H2AZ2,
RACGAP1, USP1, LRRC17, MCM5, RECQL4, CHEK1, MIR30C2, MATN3, RBM15, RAN, CTPS1, SLC25A51, TTYH3, TSPAN33, DCLRE1B, RCC1, TFF1, PEDS1, GARS1, TBC1D9, BCL11A, CCNG2, PINK1, EFHC1, TK1,
NHSL1, CFLAR, JPT1, EMC8, POLA2, DOCK1, TTK, CMPK1, ABCA8, SOX11, CKS1B, HSPA14, RELT, ACP1, GRP, NUDT5, CARD10, HIRA, MSH6, DRC3, PURB, GPR19, AIF1L, ACADSB, STIP1,
IGF1R, PSMB1, CDKN3, SNORA20, CXCL11, SVBP, SF3B3, TPBG, TAP1, ESPL1, IGFBP4, PLK1, SLC16A5, ZNF367, ODF2L, CKAP2, STIL, PLOD3, DDX49, CBX7, CACYBP, FEN1, ARPC5L, ZNF644, NMI,
CACNA1D, ASPM, PATL1, MCM8, RARRES1, PSAT1, CD302, PCLAF, ZNF703, HHAT, VAC14, PARPBP, PSMA4, ZNF683, MYBL1, RRM2, CXCL10, NCAPG, PTBP3, SEPHS1, CFAP69, MAGOH, JHY, GATAD2A, MLLT11,
SACK1D, KLHDC9, GTSE1, CX3CR1, PHF6, GPI, KNSTRN, NEDD4L, SIKE1, MEIS3P2, SLC25A46, SPATA18, GSTZ1, RFC4, U2AF1, COQ3, MAGED2, CIAO2B, CDC45, CXCL9, CENPK, PRC1, CENPL, RTCA, NRAS,
LAMA3, SUSD3, ANLN, DUSP4, INTS13, HEXIM1, KIF4A, CENPO, SEC61G, PIP, FANCI, MCM4, NCAPG2, FGD3, PDSS1, KIF23, CHAC1, HES6, BRIP1, OR7E12P, CENPW, NUP205, KLHDC7B, STK38, EIF4E2,
TRIP13, PHF19, CDCA5, MAPT, CDK1, TPRG1, DDIAS, ATP5F1C, UBASH3B, LMNTD2, ERO1A, IMPA2, DAPP1, CFAP91, MFAP4, LMNB2, ACTR3, FIRRM, CCT6A, SEM1, GAPDH, SLC7A5, KIF14, LRRC8D, ZUP1,
CCL18, RBMS3, ADAMDEC1, SNU13, MRPL47, PCSK6, TUBA4A, SOX18, RBM17, DKC1, C1orf52, FASTKD4, YBX1, NEK2, RAI2, DONSON, PDGFD, TXN, CHCHD2, ERGIC2, DNAJC9, GSN, CKAP2L, TACC3, CDC7,
RBM28, VASH2, PRIM2, TFF2, YEATS2, DNMT3A, GAS2L3, ANP32E, PSMG1, PDE7A, HJURP, TNFSF13B, ACOX2, AQP9, MTFR2, DEF8, EED, PSMD14, RAD51AP1, CHAD, TNFRSF21, DNALI1, CCNE1, RTN4IP1, NPM1,
BID, CRIM1, CLCC1, BMAL2, CENPF, LRR1, VTA1, FOXA1, GBP5, ZWILCH, BCL2L2, CCNB2, MED8, OIP5, MPP7, BARD1, TDRD12, CENPA, SHCBP1, MLPH, KNL1, RFC3, POLD1, GATA3, TOMM5,
RASSF4, NEBL, ENO1, WDR4, UCK2, SPC24, FLNB, PGK1, RSPH1, PODN, EIF2S2, RASEF, PGR, IKBKB, WHAMMP2, NAT1, FANCA, CSE1L, TET3, CCDC191, SEMA3G, SLC24A1, MTUS1, LBR, SIRT3,
CSTB, RNASEH2A, PGM5, SPAG5, SNX5, INTS7, ACTR2, ISG20, MRPL15, KIF15, BCL2L12, E2F8, PLAC9, LAMP3, TTLL4, XBP1, KIF5C, MCM2, SEH1L, ATL2, R3HDM1, PIMREG, FAM241A, MED30, TMEM132A,
TOP2A, EZH2, PML, ZG16B, VRK1, RMND5A, HMGA1, STC2, BMPR1B, CDC25C, PCNA, FMO5, SORCS2, COL14A1, GTPBP4, MAD2L2, NOSTRIN, NUSAP1, PDCD5, LANCL2, SSR1, TRMT11, ZMAT1, TCF19, CALML5,
GALNT10, PIF1, CRIPAK, POMT2, RC3H2, MCL1, DSCC1, RFC2, RCCD1, FYCO1, ABLIM3, PLAAT1, CCDC150, RNASEH1, NPY1R, LRP8, SNRPC, WARS1, CBFB, CDT1, DCAF13, SKA3, RAD54L, DEPDC1B, PFKP,
MAST4, CTTNBP2NL, PSMC2, HMMR, ABAT, SHC2, CDCA2, KIFC1, PTDSS1, CCL15, DLG4, LTV1, CKS2, HENMT1, BCL2, ATL3, MIR29B2, TRIM66, PNPLA4, MAP7D2, BTF3L4, RBL1, BMERB1, PAICS, CDK6,
RAPGEF3, LRRC8B, PSRC1, NSD2, RABEP1, GBP1, ERCC6L, CAPN8, PPP1R14B, SNRPA1, TPI1, KIF11, BUB1, KIF2C, CCNQ, INPP4B, PDK1, PKMYT1, C9orf40, PBK, MRPS14, AURKA, KIF18A, ADCY4, HDAC2,
PARP12, CTSV, KIF20A, SORCS1, FOXM1, FOXP1, SQLE, MRPS17, LZTFL1, LAPTM4B, STARD13, SALL2, GINS3, RPF2, ZC3H18, UQCRH, GPSM2, DHCR7, APBB2, CALHM6, NRM, ADPRS, LIAT1, ABCA9, NCAPH,
DACH1, ASF1B, PCP2, PHYHD1, KIRREL1, DCPS, SMC2, B3GNT5, ASF1A, PHGDH, PSMA7, GABBR1, SPDL1, MRPS5, USP18, IGF2BP3, RRP1B, SNRPD3, ACTL6A, H4C3, RUNDC1, CDC20, LAMB2, SCN7A, PHF7,
HEBP2, PALM, VWA8, COTL1, COX4I1, EPS15P1, NOPCHAP1, ETFDH, DNAI7, YWHAZ, CARHSP1, SUMO3, CPSF3, CTSC, CCDC125, GOLT1B, IDH2, SKA2, H2AZ1, E2F3, NR4A2, RFWD3, GREB1L, ST6GALNAC2, PSMB9,
CCNE2, FBXO45, CENPM, ECT2, CEBPG, DAPK1, CA12, YES1, TFRC, TNXA, ZMIZ2, CCNB1, NRDC, IGF2, MRPL18, TMC4, NUAK1, CHST15, TMPO, GGH, TIE1, FAF1, SOD2, BLM, MAD2L1,
MTHFD2, LMO4, TFF3, CMSS1, DNA2, IL4I1, DSEL, TFEC, ITPR3, MIS18A, ARL9, MISP, TTLL3, GPRASP1, CCDC59, RAD51, MSLN, ATG5, NMU, RPP40, SCUBE2, ZBP1, SKP2, TMEM123, GBP4,
TYMS, GFRA1, RMI2, SLC39A6, MEX3A, PI4K2B, IL12RB2, RPH3AL, HMGB3, GPD1L, DLGAP5, ODC1, PSPH, CDCA3, DHTKD1, REEP6, PRELID1, CMPK2, LMOD1, AZGP1, ZNF93, KLRG2, SMARCA4, TAP2, SYNC,
UBE2T, CDC25B, MSANTD1, EPSTI1, C5orf34, SSU72, TSPYL5, KPNA4, PDGFRB, TAF2, MELK, TUBB, RCC2, CDC25A, GLI3, NUDCD1, GMPS, MCMBP, CCT5, RHEB, SLC25A35, DCLK1, EVL, TIMELESS, ACAT2,
LAGE3, ADRA2A, GNB4, RGS11, MSH2, SYTL3, MYBL2, CEP128, DDX39A, RHOB, INS-IGF2, CHAC2, CNIH4, SCNN1A, NDC80, WBP1L, ZNF518B, ADAMTS15, AURKB, NAE1, KCMF1, POLQ, UTP4, C19orf48P, KCNE4,
PNPT1, MTPAP, MEMO1, IGIP, GTF3C6, E2F7, CORO1C, LAG3, IVNS1ABP, CCDC74A, SINHCAF, DTL, EGR1, SRPK1, SLC7A2, GLMN, TBC1D7, KDM1B, BBS4, CCL5, HAUS8, RALA, EML4, ORC6, TARS1,
CBX2, RGS5, MED14, PTTG1, PLSCR4, PADI2, WDHD1, CNOT1, ELOVL2, IL6ST, PLAT, ZNF552, CDK19, WDR12, DEK, BIRC3, KARS1, LARP4B, TIMM44, NTN4, NUP93, NIP7, RAP2A, CASP2, PACC1
